NAD+-protein-cysteine ADP-ribosyltransferase activity
Mus musculus, Gene Ontology annotations

Catalysis of the reaction: L-cysteinyl-[protein] + NAD+ = H+ + nicotinamide + S-(ADP-D-ribosyl)-L-cysteinyl-[protein].

Identifier: GO:0140803
Parent terms: is a NAD+-protein mono-ADP-ribosyltransferase activity
Aspect: molecular function
Evidence codes: IEA electronic annotation; ISO sequence orthology; ISS sequence or structural similarity

Genes annotated directly (1):
- Sirt4 (sirtuin 4): enables, IEA; ISO

Genes annotated directly: enables, ISS; IEA; ISO (5):
- Parp12 (poly (ADP-ribose) polymerase family, member 12)
- Parp11 (poly (ADP-ribose) polymerase family, member 11)
- Parp8 (poly (ADP-ribose) polymerase family, member 8)
- Parp6 (poly (ADP-ribose) polymerase family, member 6)
- Tiparp (TCDD-inducible poly(ADP-ribose) polymerase)
